# GO0045954 positive regulation of natural killer cell mediated cytotoxicity

Organism: Mus musculus
Source: miEAA, miRWalk GO mature

microRNAs (7):
- mmu-miR-301b-3p
- mmu-miR-466h-5p
- mmu-miR-7b-5p
- mmu-miR-181a-5p
- mmu-miR-17-5p
- mmu-miR-15a-5p
- mmu-miR-16-5p
